Gene list: Liver Cyst
Species: Homo sapiens
Database: Harmonizome dataset DisGeNET Gene-Disease Associations
Link: https://www.disgenet.org/browser/0/1/0/C0267834
Set type: disease
Association: gene-disease associations curated from genetic association studies
Measurement: genetic association by data aggregation from genome-wide association and other genetic association studies

Genes (26):
- ACE (angiotensin I converting enzyme)
- ALG8 (ALG8 alpha-1,3-glucosyltransferase)
- BRD2 (bromodomain containing 2)
- CXCL8 (C-X-C motif chemokine ligand 8)
- CXCR2 (C-X-C motif chemokine receptor 2)
- DNAJB11 (DnaJ heat shock protein family (Hsp40) member B11)
- DZIP1L (DAZ interacting zinc finger protein 1 like)
- GANAB (glucosidase II alpha subunit)
- GPBAR1 (G protein-coupled bile acid receptor 1)
- GPLD1 (glycosylphosphatidylinositol specific phospholipase D1)
- IFT122 (intraflagellar transport 122)
- KRT19 (keratin 19)
- LRP5 (LDL receptor related protein 5)
- NOTCH2 (notch receptor 2)
- NPHP3 (nephrocystin 3)
- OFD1 (OFD1 centriole and centriolar satellite protein)
- PCNA (proliferating cell nuclear antigen)
- PKD1 (polycystin 1, transient receptor potential channel interacting)
- PKD2 (polycystin 2, transient receptor potential cation channel)
- PKHD1 (PKHD1 ciliary IPT domain containing fibrocystin/polyductin)
- PRKCSH (PRKCSH beta subunit of glucosidase II)
- SCT (secretin)
- SEC63 (SEC63 protein translocation regulator)
- SST (somatostatin)
- TTC21B (tetratricopeptide repeat domain 21B)
- WDR19 (WD repeat domain 19)
